Organism: Rattus norvegicus
Source: Gene Ontology annotations
Aspect: biological process
Evidence codes: IBA biological aspect of ancestor; ISO sequence orthology; ISS sequence or structural similarity

Genes annotated directly (2):
- Rps23 (ribosomal protein S23): involved in, ISS; ISO
- Cdkal1 (CDKAL1 threonylcarbamoyladenosine tRNA methylthiotransferase): acts upstream of or within, ISO | involved in, IBA

Genes annotated directly: involved in, IBA (11):
LOC100364427 LOC120100003 Rps12 Rps12l1 Rps12l10 Rps12l12 Rps12l2 Rps12l4 Rps12l5 Rps12l7 Rps12l8

GO term: maintenance of translational fidelity
Suppression of the occurrence of translational errors, such as codon-anticodon mis-paring, during the process of translation of a protein using an mRNA template.
Identifier: GO:1990145
Parent terms: is a macromolecule biosynthetic process; part of translation
